ZC3H8 (zinc finger CCCH-type containing 8)
Homo sapiens, ChEA3 tissue library, pancreas

Content: genes co-expressed with the factor in samples of this tissue

Co-expressed genes (300):
ZNF383, ZNF674, POU5F2, ZNF891, NEK5, XPNPEP3, ABHD1, GPR82, C2orf92, SEPTIN7P2, ZBTB8A, CEACAM22P, TRMT10B, SIRT5, CTD-2521M24.4, ZNF273, PCBD2, ZNF527, C9orf85, ZNF713, FCAR, ZNF716, HERC2P5, ZNF7, TSPAN10,
MRPS17P1, C3orf62, ZNF665, TCF23, CTB-134H23.3, ZNF490, ZNF382, NKAP, EFCAB11, PCDHGA8, AF111168.1, INGX, ZNF70, CATSPER2, YWHAQP5, OPHN1, HERC2P8, PAAF1, SLC2A11, TAF8, XKR9, RP11-229P13.2, TMEM266, AC073065.3, LRRC57,
FAM227A, TMEM52B, NPAP1, OR7D2, MPV17L, ZNF283, AC156455.2, MORN3, GEMIN6, ASB18, TYW5, NANOG, RHBG, ZNF556, RP11-44D5.1, CFAP97D1, DFFB, GSG1, TMEM116, ZNF814, AC110926.4, RP11-570L14.1, PDE6A, BMS1P1, HYKK,
HTN3, ZNF766, CENATAC, ZNF567, DNAAF1, RP11-504P24.3, RP4-701O16.5, ZNF345, ZNF789, NUBPL, CTC-281F24.3, ORC4, MYCBPAP, ARSG, TRAPPC2, ZNF169, BCLAF3, IDO2, ZNF793, RPLP0P2, GABPB2, NEMF, SLC52A1, UBE2Q2P1, CRX,
ZNF101, TVP23C, ZNF605, FBXL20, RP11-648O15.1, RP11-111M22.2, HMGB1P39, GPALPP1, NBR2, NPFFR1, AGO3, AMD1P4, RILPL1, MIPOL1, TAS2R4, MDM4, USP8, ZNF26, CNKSR3, RSKR, IZUMO2, C5AR2, ARL17B, LRRC74B, ATP1A4,
RP11-809N15.3, CYP1A2, ZNF480, ATP9B, S100PBP, AC073333.1, CCDC150, CTC-539A10.7, TSEN2, ZNF37BP, RBM22P2, LA16C-431H6.6, CYP3A43, SFXN2, WDR83, LRIG2, RRN3P1, METTL2B, IL12RB1, CCT6A3P, OR4A14P, KCTD19, AP4S1, BNIP3P28, IL40,
WNT9B, C8orf44, TAMM41, RP11-226E21.4, ZC3H12D, RP11-449H3.3, RUFY2, IFT38, AP006285.1, AP006285.2, THEM4, DUSP28, ZNF506, GPR155, PSMG4, CLNK, RPS6P20, IGHVII-30-43, LYPD5, ZNF234, EFHC1, AL353898.1, DMAC2L, ZBTB25, LCLAT1,
RP11-1023L17.1, ZNF829, BCAS4, SKINT1L, ASPA, RP11-58E21.1, MDS2, ZNF791, ODF2L, EFCAB5, STKLD1, C5orf63, MRNIP, COA1, TMEM45A, ZNF557, CFAP54, USP49, LRRC2, EP400P1, RP11-346I3.2, TCEANC2, ZNF233, SCAI, SPATA33,
TMEM78, USHBP1, SMIM8, TNFRSF9, SDCCAG8, PPP5D1P, TRIM52, RNF115, BLOC1S6, SCAND2P, ZNF8, ZNF714, ZNF225, ETFBKMT, RP11-749H20.3, NME7, INSL6, SCIMP, LRRD1, ETFB, TRNAU1AP, MAPKAPK5, DAND5, SPN, DRAXIN,
LYRM4, RP11-804M7.1, FBXO22, PTGES3L, CCL16, ZFP14, TBC1D8B, ZNF774, ZBTB8B, KIF6, DRC8, SLFN12L, PCDHGA6, ABCB5, ZNF280D, YIPF4, SLC1A6, RP11-583F2.1, SAG, NCBP3, GYG2P1, ZMYM5, CCDC30, USE1, ZNF430,
SLC26A8, NMNAT1, RFTN2, ADGRD2, YAF2, SLC36A2, RPAP2, MORC4, DHODH, HSPBAP1, CYP20A1, AC109486.1, TMEM212, NSRP1, LINC02210, RP11-124D2.7, LRCH3, GUSBP2, CRYBB2P1, ODAPH, ESYT3, ZNF37A, TPTE2P2, NAIP, CFAP74,
GTF2H2, FAM241A, ZNF141, TSLIG3C, PSPN, INPP5B, NOPCHAP1, RP3-499B10.3, PKD2L2, PLA2G2C, BAZ2B, VPS13B, ATP6AP1L, ADIPOQ, MTRNR2L10, ADAMTSL3, RPS20P22, ZNF529, EFCAB6, SWSAP1, RP11-468E2.4, TERF1, SLC19A4P, KCNG4, RNF125
